Disease: Brucella melitensis infection
Species: Homo sapiens
Database: DisGeNET, all sources
UMLS: C0302362
Class: Disease or Syndrome

Score below 0.1, mostly text-mined (17):
REV1, SYNJ2BP, ANPEP, APRT, CD14, GMDS, HMGB1, IL1B, MFAP1, PTS, TNF, AIR, ABCG2, ABCB6, CPQ, OXSM, MICA
